mmu-miR-6898-3p
Mus musculus, DIANA-TarBase v9

Targets supported by HITS-CLIP (5):
Ttc14, Cd2ap, Krt6a, Klf6, Kplce
